Organism: Danio rerio
Source: FishEnrichr library Anatomy GeneRIF Predicted zscore
Set type: genes predicted for the term from their co-expression with genes already linked to it

Genes (31):
ascl1a, ascl1b, cga, dbx1b, dla, draxina, emx3, en1a, fgf10b, gap43, gfi1aa, gh1, gsx1, her8a, hoxb1a, hoxd4a, hsp70.3, lhx5, lmx1bb, mul2, neurog1, nkx2.4b, npas4l, nr2e1, pax2a,
pax3b, pitx3, pou3f2b, prdm12b, pth4, tbx2a

Gene list: hypophysis
